# positive chemotaxis variant

Organism: Caenorhabditis elegans
Source: WormBase phenotype annotations

Any variation in the directed movement of an animal in response to chemical attractants as defined by control animals.

Genes whose perturbation gives this phenotype (4):
- hsd-2 (3-beta hydroxysteroid dehydrogenase/isomerase domain-containing protein): (allele) WBPaper00061385
- odr-3 (Guanine nucleotide-binding protein alpha-17 subunit): (allele) WB:WBVar00090361
- tax-2 (Cyclic nucleotide-binding domain-containing protein): (allele) WB:WBVar00088282
- tax-4 (Cyclic nucleotide-gated channel): (allele) WB:WBVar00095116

Further genes annotated to more specific terms (139):
- grk-2 (G protein-coupled receptor kinase 2)
- dyf-1 (Tetratricopeptide repeat protein 30 homolog)
- mec-2 (Band 7 domain-containing protein;Mechanosensory protein 2)
- qua-1 (Protein qua-1)
- che-13 (Intraflagellar transport protein che-13)
- 21ur-5298 (ncRNA)
- che-10 (Rootletin)
- odr-7 (Nuclear hormone receptor family member odr-7)
- unc-86 (Transcription factor unc-86)
- dyf-7 (Protein dyf-7)
- osm-5 (Intraflagellar transport protein 88 homolog)
- R13H8.3 (ncRNA)
- odr-5
- R13H8.6
- dop-1 (Dopamine receptor 1)
- myrf-1 (Myelin regulatory factor homolog 1, N-terminal)
- odr-10 (Serpentine receptor class r-10)
- ncs-1 (Neuronal calcium sensor 1)
- che-3 (Cytoplasmic dynein 2 heavy chain 1)
- gcy-6 (Receptor-type guanylate cyclase gcy-6)
- R13H8.5 (ncRNA)
- daf-7 (Dauer larva development regulatory growth factor daf-7)
- ptl-1 (Microtubule-associated protein)
- cmd-1 (Calmodulin;EF-hand domain-containing protein)
- odr-6
- dyf-13 (Intraflagellar transport protein 56 homolog)
- inx-19 (Innexin-19)
- exp-1 (Gamma-aminobutyric acid receptor exp-1)
- frh-1 (Frataxin, mitochondrial)
- egli-1 (Transmembrane protein 41 homolog)
- daf-12 (Nuclear hormone receptor HR3;Nuclear hormone receptor family member daf-12)
- fzo-1 (Transmembrane GTPase fzo-1)
- kvs-1 (BTB domain-containing protein)
- egl-9 (Hypoxia-inducible factor prolyl hydroxylase)
- W02B3.8 (ncRNA)
- osm-1 (Intraflagellar transport protein osm-1)
- osm-6 (Intraflagellar transport protein 52 C-terminal domain-containing protein)
- che-7 (Innexin)
- str-2 (Serpentine receptor class r-10)
- dyf-11 (TRAF3-interacting protein 1)
- gpc-2 (G protein gamma domain-containing protein)
- mec-8 (RRM domain-containing protein)
- eat-4 (Major facilitator superfamily (MFS) profile domain-containing protein;putative vesicular glutamate transporter eat-4)
- ser-7 (G-protein coupled receptors family 1 profile domain-containing protein)
- unc-7 (Innexin;Innexin unc-7)
- lin-45 (Raf homolog serine/threonine-protein kinase)
- gpc-1 (Guanine nucleotide-binding protein subunit gamma)
- odr-8 (Ufm1-specific protease)
- tax-6 (Serine/threonine-protein phosphatase 2B catalytic subunit)
- ZK1290.18 (ncRNA)
- heri-1 (Chromo domain-containing protein)
- osm-9 (Ion transport domain-containing protein)
- odr-1 (guanylate cyclase)
- daf-10 (Intraflagellar transport protein 122 homolog)
- Y48G1A.8
- rpi-2 (Protein XRP2)
- daf-6 (SSD domain-containing protein)
- mps-1 (MiRP K channel accessory Subunit)
- che-2 (WD_REPEATS_REGION domain-containing protein)
- gcy-14 (Receptor-type guanylate cyclase gcy-14)
- goa-1 (Guanine nucleotide-binding protein G(o) subunit alpha)
- gcy-4 (Receptor-type guanylate cyclase gcy-4)
- che-6 (Cyclic nucleotide-binding domain-containing protein)
- ocr-2 (Ion transport domain-containing protein)
- dop-3 (Dopamine receptor 3)
- hif-1 (Hypoxia-inducible factor 1;PAS domain-containing protein)
- mek-2 (Dual specificity mitogen-activated protein kinase kinase mek-2)
- lsy-6 (ncRNA)
- let-60 (Ras protein let-60)
- mor-1
- mec-1 (BPTI/Kunitz inhibitor domain-containing protein;CRE-MEC-1 protein;Papilin)
- che-14 (SSD domain-containing protein)
- glt-7 (Amino acid transporter)
- dyf-2 (WD repeat-containing protein dyf-2)
- dyf-5 (Serine/threonine-protein kinase dyf-5)
- dyf-3 (Clusterin-associated protein 1 homolog)
- che-16
- oxi-1 (Ubiquitin-protein ligase E3B)
- gcy-28 (Receptor-type guanylate cyclase gcy-28)
- mor-2
- egl-4 (cGMP-dependent protein kinase;cGMP-dependent protein kinase egl-4)
- atp-3 (Oligomycin sensitivity conferral protein)
- pkc-1 (Protein kinase C;Protein kinase C-like 1B)
- R13H8.4 (ncRNA)
- dyf-6 (Intraflagellar transport protein 46 homolog)
- itr-1 (Inositol 1,4,5-trisphosphate receptor itr-1)
- C42D8.13 (ncRNA)
- mps-2 (MiRP K channel accessory Subunit)
- ttx-7 (Inositol monophosphatase ttx-7)
- daf-11 (Receptor-type guanylate cyclase daf-11;guanylate cyclase)
- avr-15 (Ig-like domain-containing protein;Neurotransmitter-gated ion-channel transmembrane domain-containing protein)
- ceh-36 (Homeobox protein ceh-36)
- apl-1 (Amyloid-beta-like protein)
- tba-5 (Tubulin alpha chain)
- dgk-1 (Diacylglycerol kinase)
- che-11 (WD_REPEATS_REGION domain-containing protein)
- vab-3 (Paired box protein 6 homolog)
- nsy-1 (Mitogen-activated protein kinase kinase kinase nsy-1;mitogen-activated protein kinase kinase kinase)
- wdr-60 (WD Repeat protein)
- uba-5 (Ubiquitin-like modifier-activating enzyme 5)
- ptc-1 (Protein patched homolog 1;SSD domain-containing protein)
- ctbp-1 (C-terminal-binding protein 1)
- avr-14 (Ig-like domain-containing protein;Neurotransmitter-gated ion-channel ligand-binding domain-containing protein)
- tph-1 (Biopterin-dependent aromatic amino acid hydroxylase family profile domain-containing protein)
- tbb-4 (Tubulin beta-4 chain)
- daf-25 (Dauer abnormal formation protein 25)
- daf-2 (Insulin-like receptor subunit beta;Protein kinase domain-containing protein;receptor protein-tyrosine kinase)
- hlh-17 (Helix-loop-helix protein 17)
- hyls-1 (Centriolar and ciliogenesis-associated protein hyls-1;Hydrolethalus syndrome protein 1 homolog)
- nrf-5 (Nose resistant to fluoxetine protein 5)
- F26D11.17 (ncRNA)
- sinh-1 (Stress-activated map kinase-interacting protein 1 homolog)
- dyf-9
- rict-1 (RICTOR_N domain-containing protein;Rapamycin-insensitive companion of mTOR domain-containing protein)
- unc-44 (AO66 ankyrin;Ankyrin-2;Trans-sialidase;UNC-44;ZU5 domain-containing protein)
- odr-2 (Homolog of Odr-2 (Two);Protein quiver;Protein sleepless)
- kap-1 (Kinesin-associated protein)
- cdkr-3 (CDK5RAP3 protein homolog)
- eat-3 (Dynamin-like GTPase OPA1, mitochondrial)
- olrn-1 (G_PROTEIN_RECEP_F1_2 domain-containing protein)
- lim-4 (LIM/homeobox protein lim-4)
- mdss-1 (Recep_L_domain domain-containing protein)
- C32C4.16 (uncharacterized protein)
- dyf-4 (Protein dyf-4)
- che-12 (Crescerin-like protein che-12)
- skn-1 (BZIP domain-containing protein;Protein skinhead-1)
- vha-6 (V-type proton ATPase 116 kDa subunit a 3)
- egl-32
- daf-16 (Forkhead box protein O)
- mps-3 (MiRP K channel accessory Subunit)
- gcy-1 (Receptor-type guanylate cyclase gcy-1)
- K01A2.12 (MiRP K channel accessory Subunit)
- osm-3 (Osmotic avoidance abnormal protein 3)
- che-1 (C2H2-type domain-containing protein;Transcription factor che-1)
- daf-19 (RFX-like transcription factor daf-19)
- odr-4 (Odorant response abnormal protein 4)
- kars-1 (Lysine--tRNA ligase)
- rgs-3 (RGS domain-containing protein;Regulator of G-protein signaling rgs-3)
- gcy-22 (Receptor-type guanylate cyclase gcy-22)

Identifier: WBPhenotype:0000635
Parent terms: is a chemotaxis variant
Child terms with annotated genes: positive chemotaxis defective (115); odorant positive chemotaxis variant (78); aqueous positive chemotaxis variant (88)
